Craniocerebral Trauma
Rattus norvegicus, Rat Genome Database disease ontology annotations

Traumatic injuries involving the cranium and intracranial structures (i.e., BRAIN; CRANIAL NERVES; MENINGES; and other structures). Injuries may be classified by whether or not the skull is penetrated (i.e., penetrating vs. nonpenetrating) or whether there is an associated hemorrhage.

Identifier: DOID:9007621
Synonyms: Craniocerebral Injuries; Craniocerebral Injury; Craniocerebral Traumas; Crushing Skull Injuries; Crushing Skull Injury; Forehead Trauma
Parent terms: is a Nervous System Trauma
Child terms with annotated genes: Cranial Nerve Injuries (82); Brain Injuries (302); Penetrating Head Injuries (5); Facial Injuries (14); Skull Fractures (5); Post-Head Injury Coma (1); Closed Head Injuries (13); Traumatic Intracranial Hemorrhage (11)
Further genes annotated only to more specific terms: 375
Evidence codes: IEP expression pattern; ISO sequence orthology

Genes annotated directly (4):
- Il1a (interleukin 1 alpha): ISO PMID:7830934
- Postn (periostin): IEP PMID:17878602
- Serpinc1 (serpin family C member 1): ISO from CTD PMID:8810955
- Adnp (activity-dependent neuroprotector homeobox): ISO PMID:11123362
